GO term: minor groove of adenine-thymine-rich DNA binding
Species: Danio rerio
Database: Gene Ontology annotations
Description: Binding to a DNA structure formed by the minor groove of adenine-thymine-rich DNA regions. Examples of proteins having this function are AT-rich interaction domain (ARID)-containing proteins.
Identifier: GO:0003680
Synonyms: AT binding; AT DNA binding; AT-rich DNA binding
Parent terms: is a DNA secondary structure binding
Aspect: molecular function
Evidence codes: IBA biological aspect of ancestor

Genes annotated directly (1):
- si:ch211-161c3.6 (si:ch211-161c3.6): enables, IBA
